PMC4664757-mmc3.xlsx-RX-Indian Gene RAX
Homo sapiens, Enrichr library Rummagene transcription factors

Study: PMC4664757
Set type: gene sets mined from supplementary tables of open-access papers
Resource: https://rummagene.com/

Genes (148):
- ACE2 (angiotensin converting enzyme 2)
- ACSL4 (acyl-CoA synthetase long chain family member 4)
- AIFM1 (apoptosis inducing factor mitochondria associated 1)
- AMELX (amelogenin X-linked)
- AMELY (amelogenin Y-linked)
- AP1S2 (adaptor related protein complex 1 subunit sigma 2)
- APEX2 (apurinic/apyrimidinic endodeoxyribonuclease 2)
- APLN (apelin)
- APOO (apolipoprotein O)
- AR (androgen receptor)
- ARHGEF6 (Rac/Cdc42 guanine nucleotide exchange factor 6)
- ARMCX3 (armadillo repeat containing X-linked 3)
- ASB11 (ankyrin repeat and SOCS box containing 11)
- ATG4A (autophagy related 4A cysteine peptidase)
- ATP6AP2 (ATPase H+ transporting accessory protein 2)
- BRS3 (bombesin receptor subtype 3)
- CASK (calcium/calmodulin dependent serine protein kinase)
- CCDC160 (coiled-coil domain containing 160)
- CD40LG (CD40 ligand)
- CD99L2 (CD99 molecule like 2)
- CHRDL1 (chordin like 1)
- CHST7 (carbohydrate sulfotransferase 7)
- CITED1 (Cbp/p300 interacting transactivator with ED-rich tail 1)
- CLTRN (collectrin, amino acid transport regulator)
- CMC4 (C-X9-C motif containing 4)
- DKC1 (dyskerin pseudouridine synthase 1)
- DLG3 (discs large MAGUK scaffold protein 3)
- DRP2 (dystrophin related protein 2)
- DYNLT3 (dynein light chain Tctex-type 3)
- EFNB1 (ephrin B1)
- EIF1AX (eukaryotic translation initiation factor 1A X-linked)
- EIF1AY (eukaryotic translation initiation factor 1A Y-linked)
- F9 (coagulation factor IX)
- FAM199X (family with sequence similarity 199, X-linked)
- FAM3A (FAM3 metabolism regulating signaling molecule A)
- FATE1 (fetal and adult testis expressed 1)
- FGF13 (fibroblast growth factor 13)
- FGF16 (fibroblast growth factor 16)
- FOXP3 (forkhead box P3)
- G6PD (glucose-6-phosphate dehydrogenase)
- GEMIN8 (gem nuclear organelle associated protein 8)
- GLRA2 (glycine receptor alpha 2)
- GPC4 (glypican 4)
- GPM6B (glycoprotein M6B)
- GPR34 (G protein-coupled receptor 34)
- GRPR (gastrin releasing peptide receptor)
- HDAC6 (histone deacetylase 6)
- HUWE1 (HECT, UBA and WWE domain containing E3 ubiquitin protein ligase 1)
- IGBP1 (immunoglobulin binding protein 1)
- IGBP1C (IGBP1 family member C)
- INTS6L (integrator complex subunit 6 like)
- ITM2A (integral membrane protein 2A)
- KLHL15 (kelch like family member 15)
- L1CAM (L1 cell adhesion molecule)
- LAMP2 (lysosome associated membrane protein 2)
- LHFPL1 (LHFPL tetraspan subfamily member 1)
- MAGEB1 (MAGE family member B1)
- MAGEB2 (MAGE family member B2)
- MAGEB4 (MAGE family member B4)
- MAGED2 (MAGE family member D2)
- MECP2 (methyl-CpG binding protein 2)
- MORC4 (MORC family CW-type zinc finger 4)
- MOSPD1 (motile sperm domain containing 1)
- MPP1 (MAGUK p55 scaffold protein 1)
- MSN (moesin)
- MTCP1 (mature T cell proliferation 1)
- MTM1 (myotubularin 1)
- NDP (norrin cystine knot growth factor NDP)
- NDUFA1 (NADH:ubiquinone oxidoreductase subunit A1)
- NKAP (NFKB activating protein)
- NKRF (NFKB repressing factor)
- NLGN4X (neuroligin 4 X-linked)
- NLGN4Y (neuroligin 4 Y-linked)
- NONO (non-POU domain containing octamer binding)
- NSDHL (NAD(P) dependent 3-beta-hydroxysteroid dehydrogenase NSDHL)
- NXT2 (nuclear transport factor 2 like export factor 2)
- OCRL (OCRL inositol polyphosphate-5-phosphatase)
- OPHN1 (oligophrenin 1)
- P2RY10 (P2Y receptor family member 10)
- PABPC5 (poly(A) binding protein cytoplasmic 5)
- PCDH19 (protocadherin 19)
- PCYT1B (phosphate cytidylyltransferase 1B, choline)
- PDHA1 (pyruvate dehydrogenase E1 subunit alpha 1)
- PGK1 (phosphoglycerate kinase 1)
- PHKA1 (phosphorylase kinase regulatory subunit alpha 1)
- PIGA (phosphatidylinositol glycan anchor biosynthesis class A)
- PIR (pirin)
- PLAC1 (placenta associated 1)
- PLS3 (plastin 3)
- PNMA3 (PNMA family member 3)
- PRDX4 (peroxiredoxin 4)
- PRKX (protein kinase cAMP-dependent X-linked catalytic subunit)
- PRKY (protein kinase Y-linked (pseudogene))
- PRPS1 (phosphoribosyl pyrophosphate synthetase 1)
- PRRG1 (proline rich and Gla domain 1)
- RAB33A (RAB33A, member RAS oncogene family)
- RAB39B (RAB39B, member RAS oncogene family)
- RAB40A (RAB40A, member RAS oncogene family)
- RAB40AL (RAB40A like)
- RAB40B (RAB40B, member RAS oncogene family)
- RAB9A (RAB9A, member RAS oncogene family)
- RAP2C (RAP2C, member of RAS oncogene family)
- RBBP7 (RB binding protein 7, chromatin remodeling factor)
- RBM3 (RNA binding motif protein 3)
- RBM41 (RNA binding motif protein 41)
- RBMX2 (RNA binding motif protein X-linked 2)
- RGN (regucalcin)
- RLIM (ring finger protein, LIM domain interacting)
- RNF113A (ring finger protein 113A)
- RNF128 (ring finger protein 128)
- RP2 (RP2 activator of ARL3 GTPase)
- RPS4X (ribosomal protein S4 X-linked)
- RRAGB (Ras related GTP binding B)
- RTL8A (retrotransposon Gag like 8A)
- RTL8B (retrotransposon Gag like 8B)
- RTL8C (retrotransposon Gag like 8C)
- SASH3 (SAM and SH3 domain containing 3)
- SAT1 (spermidine/spermine N1-acetyltransferase 1)
- SCML2 (Scm polycomb group protein like 2)
- SERPINB6 (serpin family B member 6)
- SH2D1A (SH2 domain containing 1A)
- SH3BGRL (SH3 domain binding glutamate rich protein like)
- SLC25A14 (solute carrier family 25 member 14)
- SLITRK2 (SLIT and NTRK like family member 2)
- SNX12 (sorting nexin 12)
- STK26 (serine/threonine kinase 26)
- SUV39H1 (SUV39H1 histone lysine methyltransferase)
- SYP (synaptophysin)
- TBC1D25 (TBC1 domain family member 25)
- TENT5D (terminal nucleotidyltransferase 5D)
- TFE3 (transcription factor binding to IGHM enhancer 3)
- THOC2 (THO complex subunit 2)
- TKTL1 (transketolase like 1)
- TLR8 (toll like receptor 8)
- TMEM164 (transmembrane protein 164)
- TMEM255A (transmembrane protein 255A)
- TMEM47 (transmembrane protein 47)
- TSC22D3 (TSC22 domain family member 3)
- TSPAN7 (tetraspanin 7)
- UBL4A (ubiquitin like 4A)
- UPF3B (UPF3B regulator of nonsense mediated mRNA decay)
- UPRT (uracil phosphoribosyltransferase homolog)
- WDR44 (WD repeat domain 44)
- WDR45 (WD repeat domain 45)
- ZBTB33 (zinc finger and BTB domain containing 33)
- ZC4H2 (zinc finger C4H2-type containing)
- ZDHHC15 (zDHHC palmitoyltransferase 15)
- ZMYM3 (zinc finger MYM-type containing 3)
